steroid inherited metabolic disorder
Rattus norvegicus, Alliance of Genome Resources disease annotations

A lipid metabolism disorder that involves defects in steroid metabolism.

Identifier: DOID:1701
Synonyms: congenital errors of steroid metabolism; inborn errors of steroid metabolism; Steroid Metabolic Diseases, Inborn; steroid metabolism, inborn errors
Parent terms: is a lipid metabolism disorder
Child terms with annotated genes: congenital bile acid synthesis defect (6); congenital adrenal hyperplasia (16); glucocorticoid deficiency 1 (1); cytochrome P450 oxidoreductase deficiency (1); Antley-Bixler syndrome (2); cortisone reductase deficiency (2); MEND syndrome (1); 17-beta hydroxysteroid dehydrogenase 3 deficiency (2); Smith-Lemli-Opitz syndrome (2); X-linked ichthyosis (2); apparent mineralocorticoid excess syndrome (1); Familial Hypercholanemia (3)
Evidence codes: IEA electronic annotation

Associated genes (2):
- Hsd17b7 (hydroxysteroid (17-beta) dehydrogenase 7): implicated via orthology, IEA based on ERG27 (Sce)
- Sc5d (sterol-C5-desaturase): implicated via orthology, IEA based on SC5D (Hsa)

Further genes annotated to more specific terms (37):
- Dhcr7 (7-dehydrocholesterol reductase)
- Amacr (alpha-methylacyl-CoA racemase)
- Hsd11b1 (hydroxysteroid 11-beta dehydrogenase 1)
- Ebp (EBP, cholestenol delta-isomerase)
- Hsd3b7 (hydroxy-delta-5-steroid dehydrogenase, 3 beta- and steroid delta-isomerase 7)
- Pole (DNA polymerase epsilon, catalytic subunit)
- Hsd3b2 (hydroxy-delta-5-steroid dehydrogenase, 3 beta- and steroid delta-isomerase 2)
- Sts (steroid sulfatase)
- Foxp3 (forkhead box P3)
- Por (cytochrome p450 oxidoreductase)
- Abcd3 (ATP binding cassette subfamily D member 3)
- Slc10a1 (solute carrier family 10 member 1)
- Tjp2 (tight junction protein 2)
- Cyp11b3 (cytochrome P450, family 11, subfamily b, polypeptide 3)
- Acox2 (acyl-CoA oxidase 2)
- H6pd (hexose-6-phosphate dehydrogenase (glucose 1-dehydrogenase))
- Mc2r (melanocortin 2 receptor)
- Cyp11b2 (cytochrome P450, family 11, subfamily b, polypeptide 2)
- Igfbp3 (insulin-like growth factor binding protein 3)
- Hsd3b3 (hydroxy-delta-5-steroid dehydrogenase, 3 beta- and steroid delta-isomerase 3)
- Igfals (insulin-like growth factor binding protein, acid labile subunit)
- Fgfr2 (fibroblast growth factor receptor 2)
- Hsd17b3 (hydroxysteroid (17-beta) dehydrogenase 3)
- Cyp7b1 (cytochrome P450 family 7 subfamily B member 1)
- Cyp11a1 (cytochrome P450, family 11, subfamily a, polypeptide 1)
- Cyp17a1 (cytochrome P450, family 17, subfamily a, polypeptide 1)
- Hsd11b2 (hydroxysteroid 11-beta dehydrogenase 2)
- Akr1d1 (aldo-keto reductase family 1, member D1)
- Hsd17b4 (hydroxysteroid (17-beta) dehydrogenase 4)
- Pax6 (paired box 6)
- Baat (bile acid CoA:amino acid N-acyltransferase)
- Cyp11b1 (cytochrome P450, family 11, subfamily b, polypeptide 1)
- Star (steroidogenic acute regulatory protein)
- Hsd3b5 (hydroxy-delta-5-steroid dehydrogenase, 3 beta- and steroid delta-isomerase 5)
- Ren (renin)
- Hsd3b5-ps1 (hydroxy-delta-5-steroid dehydrogenase, 3 beta- and steroid delta-isomerase 5, pseudogene 1)
- Cyp21a1 (cytochrome P450, family 21, subfamily a, polypeptide 1)
